# Refsum disease pathway

Organism: Rattus norvegicus
Source: Rat Genome Database Pathway Ontology annotations
Evidence codes: ISO sequence orthology

An autosomal recessive disorder due to alterations in peroxisomal metabolic pathways manifesting in hearing loss and impaired vision.

Genes annotated directly: ISO from SMPDB (6):
Abcd1, Abcd2, Aldh3a2, Hacl1, Phyh, Slc27a2

Identifier: PW:0001705
Synonyms: Heredopathia atactica polyneuritiformis pathway; HMSN type IV pathway; HSMN IV pathway; Refsum's disease pathway
Parent terms: is a inborn error of brain metabolic pathway
